# adenosine-tetraphosphatase activity

Organism: Homo sapiens
Source: Gene Ontology annotations
Aspect: molecular function
Evidence codes: IEA electronic annotation

Catalysis of the reaction: adenosine 5'-tetraphosphate + H2O = phosphate + ATP + H+.

Genes annotated directly (1):
- PRUNE1 (prune exopolyphosphatase 1): enables, IEA

Identifier: GO:0047624
Parent terms: is a pyrophosphatase activity
